GO term: inner mitochondrial membrane protein complex
Species: Homo sapiens
Database: Gene Ontology annotations
Description: Any protein complex that is part of the inner mitochondrial membrane.
Identifier: GO:0098800
Parent terms: is a membrane protein complex; is a mitochondrial protein-containing complex; part of mitochondrial inner membrane
Child terms with annotated genes: PAM complex, Tim23 associated import motor (7); TIM23 mitochondrial import inner membrane translocase complex (16); m-AAA complex (2); heterotetrameric polyprenyl diphosphate synthase complex (2); mitochondrial prohibitin complex (2); mitochondrial inner membrane peptidase complex (2); TIM22 mitochondrial import inner membrane insertion complex (6); MICOS complex (8); MIB complex (13); mitochondrial complex I intermediate assembly complex (6); uniplex complex (6); mitochondrial pyruvate carrier complex (1)
Aspect: cellular component
Evidence codes: IBA biological aspect of ancestor; IEA electronic annotation; IPI physical interaction; ISS sequence or structural similarity

Genes annotated directly (4):
- DNAJC19 (DnaJ heat shock protein family (Hsp40) member C19): part of, ISS; IEA
- MPC1L (mitochondrial pyruvate carrier 1 like): part of, IPI PMID:35278701
- MPC2 (mitochondrial pyruvate carrier 2): part of, IPI PMID:35278701; IBA
- PHB2 (prohibitin 2): part of, IEA

Further genes annotated to more specific terms (52):
ACAD9, AFG3L2, AGK, APOO, APOOL, CHCHD10, CHCHD3, CHCHD6, COA1, DNAJC11, DNAJC15, ECSIT, GRPEL1, GRPEL2, HSPA9, IMMP1L, IMMP2L, IMMT, MCU, MCUB, MICOS10, MICOS13, MICU1, MICU2, MICU3,
MTX1, MTX2, MTX3, NDUFAF1, PAM16, PDSS1, PDSS2, PHB1, ROMO1, SAMM50, SLC25A6, SMDT1, SPG7, TIMM10, TIMM10B, TIMM17A, TIMM17B, TIMM21, TIMM22, TIMM23, TIMM23B, TIMM29, TIMM44, TIMM50, TIMM9,
TMEM126B, TMEM186
